developmental and epileptic encephalopathy 78
Rattus norvegicus, Rat Genome Database disease ontology annotations

A developmental and epileptic encephalopathy characterized by onset in the first days or weeks of life of refractory seizures followed by severely impaired intellectual development that has material basis in heterozygous mutation in the GABRA2 gene on chromosome 4p12.

Identifier: DOID:0112214
Synonyms: DEE78; early infantile epileptic encephalopathy 78; EIEE78
Parent terms: is a early infantile epileptic encephalopathy; is a autosomal dominant disease; is a developmental and epileptic encephalopathy
Evidence codes: ISO sequence orthology

Genes annotated directly (2):
- Yy1 (YY1 transcription factor): ISO from ClinVar PMID:25741868
- Gabra2 (gamma-aminobutyric acid type A receptor subunit alpha 2): ISO from ClinVar PMID:25741868 | susceptibility, ISO from OMIM
